Organism: Homo sapiens
Source: Harmonizome dataset GeneRIF Biological Term Annotations
Set type: biological term
Association: gene-biological term associations from literature-supported statements describing functions of genes
Measurement: association by literature curation

Genes (17):
ARID4A, CCL5, CCND1, CD44, CDK2, CDK4, CDK6, CDKN1A, JMJD1C, MIR302A, MIR302B, MIR302C, NANOG, NR2F2, POU5F1, SOX2, TP63

Gene set: mir302
